Compound: ACLIDINIUM
Species: Homo sapiens
Database: DGIdb

Targets (5):
- CHRM1 (cholinergic receptor muscarinic 1): inhibitor; GuideToPharmacology, TdgClinicalTrial
- CHRM2 (cholinergic receptor muscarinic 2): inhibitor; GuideToPharmacology, TdgClinicalTrial
- CHRM3 (cholinergic receptor muscarinic 3): inhibitor; GuideToPharmacology, TTD, TdgClinicalTrial
- CHRM5 (cholinergic receptor muscarinic 5): inhibitor; GuideToPharmacology, TdgClinicalTrial
- CHRM4 (cholinergic receptor muscarinic 4): inhibitor; GuideToPharmacology, TdgClinicalTrial
